Disease: retinitis pigmentosa 20
Species: Homo sapiens
Database: Alliance of Genome Resources disease annotations
Description: A retinitis pigmentosa that has material basis in mutation in the RPE65 gene on chromosome 1p31.
Identifier: DOID:0110353
Synonyms: RP20
Parent terms: is a autosomal recessive disease; is a retinitis pigmentosa
Evidence codes: IAGP association of genotype and phenotype; IEA electronic annotation

Associated genes (1):
- RPE65 (retinoid isomerohydrolase RPE65): implicated via orthology, IEA based on Rpe65 (Mmu) | implicated, IAGP
